Organism: Homo sapiens
Source: Harmonizome dataset HMDB Metabolites of Enzymes
Set type: metabolite
Association: protein-metabolite associations by manual literature curation
Measurement: association by literature curation

Genes (11):
- HK3 (hexokinase 3)
- GNPDA2 (glucosamine-6-phosphate deaminase 2)
- GCK (glucokinase)
- GNPDA1 (glucosamine-6-phosphate deaminase 1)
- GFPT1 (glutamine--fructose-6-phosphate transaminase 1)
- HK1 (hexokinase 1)
- HKDC1 (hexokinase domain containing 1)
- GFPT2 (glutamine--fructose-6-phosphate transaminase 2)
- GNPNAT1 (glucosamine-phosphate N-acetyltransferase 1)
- AMDHD2 (amidohydrolase domain containing 2)
- HK2 (hexokinase 2)

Gene set: Glucosamine 6-phosphate
Link: http://www.hmdb.ca/metabolites/HMDB01254
